Organism: Saccharomyces cerevisiae
Source: YeastEnrichr library GO Biological Process 2018
Set type: genes annotated to a Gene Ontology biological process

Genes (25):
- BDH1 ((R,R)-butanediol dehydrogenase)
- ERG1 (squalene monooxygenase)
- ERG10 (acetyl-CoA C-acetyltransferase)
- ERG11 (sterol 14-demethylase)
- ERG12 (mevalonate kinase)
- ERG13 (hydroxymethylglutaryl-CoA synthase)
- ERG2 (C-8 sterol isomerase ERG2)
- ERG20 (bifunctional (2E,6E)-farnesyl diphosphate synthase/dimethylallyltranstransferase)
- ERG24 (delta(14)-sterol reductase)
- ERG25 (methylsterol monooxygenase)
- ERG26 (sterol-4-alpha-carboxylate 3-dehydrogenase (decarboxylating))
- ERG27 (3-keto-steroid reductase)
- ERG28 (Erg28p)
- ERG29 (Erg29p)
- ERG3 (C-5 sterol desaturase)
- ERG4 (delta(24(24(1)))-sterol reductase)
- ERG5 (C-22 sterol desaturase)
- ERG6 (sterol 24-C-methyltransferase)
- ERG7 (lanosterol synthase ERG7)
- ERG8 (phosphomevalonate kinase)
- ERG9 (bifunctional farnesyl-diphosphate farnesyltransferase/squalene synthase)
- HMG1 (hydroxymethylglutaryl-CoA reductase (NADPH) HMG1)
- HMG2 (hydroxymethylglutaryl-CoA reductase (NADPH) HMG2)
- MCR1 (cytochrome-b5 reductase)
- NCP1 (NADPH--hemoprotein reductase)

Gene list: secondary alcohol biosynthetic process (GO:1902653)
